Set: forsythia
Species: Homo sapiens
Database: Harmonizome dataset GeneRIF Biological Term Annotations
Set type: biological term
Association: gene-biological term associations from literature-supported statements describing functions of genes
Measurement: association by literature curation

Genes (11):
- TLR2 (toll like receptor 2)
- CD46 (CD46 molecule)
- RAC1 (Rac family small GTPase 1)
- PIK3CA (phosphatidylinositol-4,5-bisphosphate 3-kinase catalytic subunit alpha)
- TNF (tumor necrosis factor)
- HLA-DQB1 (major histocompatibility complex, class II, DQ beta 1)
- HSPD1 (heat shock protein family D (Hsp60) member 1)
- CD59 (CD59 molecule (CD59 blood group))
- IL1A (interleukin 1 alpha)
- MIR146A (microRNA 146a)
- CD55 (CD55 molecule (Cromer blood group))
